# daf-16 (Forkhead box protein O) (part 6 of 6)

Organism: Caenorhabditis elegans
Source: TF2DNA, genes with a predicted binding site upstream

Predicted targets, continued:
srbc-16, fbxc-14, srh-97, hum-4, F34H10.2, madf-2, sru-42, rpsa-1, ops-1, C53A3.3, H24K24.2, elpc-1, R05G9.5, enu-3.5, C33D3.5, lagr-1, C55A6.11, asd-1, bag-1, ift-74, C02F12.5, szy-2, str-228, F11D11.21, gtnt-52,
ptr-14, Y116A8A.150, Y73F4A.1, F41G3.10, gskl-1, C25E10.5, F08A8.8, zfyv-19, F07B10.4, sre-43, pdhb-1, ccep-97, ZK742.3, sru-35, srw-58, EGAP4.1, K06H7.2, gcl-1, cbs-1, F57H12.6, ZK792.7, ccb-1, srsx-2, cest-12, F30A10.14,
Y92H12BR.7, flr-1, irld-48, nhr-271, C03G6.17, cdc-48.1, ave-1, daf-14, snf-12, csn-1, cyp-33C5, Y48C3A.18, aldo-2, dhs-15, nhr-64, F08F3.6, smg-5, mals-1, lem-4, fbxa-201, C49C3.11, F38E1.3, tag-180, ceh-99, C48B4.10,
R07B1.9, scrm-8, W03G1.2, hmgs-1, ins-29, str-246, cpt-6, mig-10, sra-31, rcq-5, pigs-1, him-10, ssp-28, dzpr-1, prp-39, fbxa-57, str-183, srh-105, mrpl-41, T05F1.9, swip-10, zig-12, let-504, W09G3.1, abu-4,
C18H7.4, ccpp-1, Y64G10A.2, acp-5, C08F11.12, ceh-5, fbxa-112, clec-62, ZK1290.14, E02H1.1, tbx-37, srh-257, sahd-1, C28C12.1, R13D11.4, T02E1.6, clc-31, clu-1, ahr-1, Y6G8.14, twk-17, gldi-3, T08B2.15, haps-1, T05B4.8,
C40A11.3, Y69A2AR.23, C04F6.7, R05D7.7, pgl-2, F45D3.1, C45E5.3, gpla-1, ZK262.20, M106.7, ints-2, pgp-5, W10D9.1, F13H8.12, txt-5, F25D1.3, Y73B6BL.23, gldi-5, R05H10.1, fbxa-111, Y54G2A.72, C14C11.7, T05H4.11, Y57G11C.36, glam-5,
srxa-9, agxt-1, sosi-1, tceb-3, lin-3, gly-8, cfap-36, col-88, M04C9.2, lido-7, Y50F7A.2, T22F3.8, F46F3.3, ugt-26, ptd-2, F58D5.7, ttr-54, fbxb-87, F36G9.7, C34D4.3, mex-1, cest-33, npax-4, erp-44.3, nssp-64,
lgc-53, xrep-4, cyp-13A11, F02D10.2, ifta-2, D1054.5, F53B2.5, T27A8.4, W03D8.1, str-139, K11D12.8, nhr-103, hmgr-1, arx-4, F32D8.8, penr-1, inx-7, algn-7, C17D12.9, E02H4.2, adm-4, Y43C5B.2, C52E2.2, slrp-1, pph-4.1,
acp-4, rtel-1, cld-9, K10D2.8, gtnt-54, cgp-1, cept-2, spr-4, dhs-28, try-14, sri-31, zzz-1, F56H6.13, F54B11.8, F49D11.11, ect-2, C54D10.13, sli-1, srv-8, kvs-2, F52G2.3, flor-1, try-16, col-121, mkk-4,
cutl-26, rpt-5, pals-17, his-12, C05E4.7, srg-24, lrch-1, K02E7.10, B0303.16, gpaa-1, ZC404.1, T26H8.4, C36B7.8, clec-128, gtnt-23, T28C12.1, kin-16, F31B12.4, F36D3.14, F22D3.4, lsm-6, F26H9.5, E02C12.9, gda-1, Y59H11AM.1,
chaf-2, clec-52, adt-1, hic-1, ugt-33, clc-33, Y38C1BA.1, srsx-8, R07E5.7, hot-5, C49A9.5, F10E7.2, tmed-13, ccch-2, Y116A8C.44, pch-2, ent-1, F59C6.18, cest-29, tbce-1, clec-121, unc-26, T20B6.2, srw-24, ZK418.5,
R102.6, F10D2.10, acox-1.6, Y23H5B.3, frpr-15, vab-23, F37D6.4, Y45F10C.2, sym-2, T28A8.6, C55C3.3, die-1, ceh-1, fbxa-92, Y46G5A.34, F43B10.1, fbxa-127, cank-26, C05D11.13, stha-3, F32A11.1, C33D3.3, F53F10.1, cutl-24, C25G4.8,
fbxo-11.2, T04A8.7, pgal-1, mec-18, ins-36, srab-8, M162.15, K05F6.10, F28B12.6, exos-8, parg-2, C34D10.1, srt-20, T19D12.5, ZC404.2, M117.4, F43G6.7, ahcy-1, Y42H9AR.2, acdh-12, kin-14, W03F11.5, F33D11.10, K09D9.9, dmsr-16,
E02D9.1, nhr-255, W04G5.9, cogc-2, M01E5.1, acd-5, ilys-6, C34C12.9, idpb-1, smf-1, F54D10.4, srd-36, B0507.6, Y46G5A.36, Y41D4A.3, dmd-10, gfi-3, cit-1.1, unc-44, fbxa-114, math-4, vab-8, ser-3, K02E2.11, mig-13,
lron-7, F47B8.14, F47B10.9, K04A8.2, F38A6.4, srt-3, Y76A2B.4, arle-14, abu-13, cox-6B, comt-4, C23G10.1, dpy-30, C30G4.5, F53A2.1, R10E4.11, R10D12.10, F37D6.3, lst-1, B0403.3, ZC487.1, gphr-1, his-43, bath-28, fnta-1,
srz-96, C14C6.2, srh-44, srbc-8, F46A8.11, F10G7.10, ins-30, clec-170, hpo-33, T23D5.8, C06G1.5, nhr-276, srsx-35, F57H12.5, C06E4.6, egl-45, C50H2.4, dcr-1, unc-32, D2030.11, rpl-36, rack-1, K10B3.5, gsox-1, mrps-18B,
crmb-1, nfya-1, srp-6, R10H10.4, srab-6, str-99, C25E10.4, T25F10.1, Y110A2AL.4, ZK675.4, zmp-3, ckb-1, rrsr-1, B0198.2, Y41E3.22, F07C3.9, swan-1, dsh-2, C31B8.1, C39E9.8, col-41, ven-1, rpl-5, plc-3, mpst-7,
pugs-10, lmd-4, cnd-1, chil-17, pqn-89, ZC477.7, nspb-10, K05F6.4, dod-19, F38E1.10, B0416.3, F13D2.1, C31H1.1, Y43F8C.9, F36A4.4, sam-4, C29E4.14, pzls-1, ugt-53, F57E7.2, C50H2.5, C14A4.12, R10D12.1, spp-1, F41C6.6,
mrpl-22, F13A2.9, hizr-1, C49H3.3, str-177, pal-1, B0250.7, F46A9.1, cutl-5, clec-206, F19F10.8, ift-20, M162.5, T07H3.7, pwp-1, chil-11, F08G12.1, Y66D12A.16, C18G1.1, F19G12.1, C50E3.7, rnh-1.3, cyts-1, Y73F4A.2, grl-22,
cpna-2, Y6E2A.5, dpy-11, nmur-2, C30G12.3, T15B7.8, srlf-26, C50B6.9, gpcp-2, T02B11.4, mog-1, ndrr-1, col-115, srx-39, dhs-21, T05D4.2, C51E3.10, gtnt-38, slcr-46.3, ruvb-2, fem-2, srd-4, F26F2.7, str-166, C37C3.11,
set-11, sulp-5, T05F1.5, K10H10.9, kal-1, F16B3.2, srz-5, ceh-7, ZK973.4, nhr-231, nas-24, smoc-1, C08H9.16, pxmp-4, K07B1.7, F10E7.3, T04B8.2, col-91, Y111B2A.21, R102.11, Y73B3A.8, str-188, rpt-6, glb-14, Y45G12C.11,
nhr-248, usp-48, srv-28, feh-1, mab-3, srx-50, srh-80, col-125, K09F6.6, nspe-5, F59F3.6, F33E2.10, ztf-20, C26C6.4, npr-11, nhr-86, F16H6.7, Y38C9B.3, F38A1.15, C54G4.4, T06E8.2, fbxb-35, F43C11.11, spr-2, sphr-1,
F55G11.10, eif-3.G, F53A9.8, F55C5.10, srt-8, sec-61.A, dbd-2, far-6, jnk-1, cdh-12, ora-1, rga-5, gst-11, sre-21, srh-276, bath-4, rpl-22, F49E12.7, let-268, F40F9.3, K09H9.1, ZK484.7, sid-5, F55B12.2, srx-125,
W08E12.9, K01A2.12, srw-107, ZC443.7, irld-2, ent-5, C50E3.6, trx-1, clec-195, gst-37, dib-1, agns-1, nhr-34, fbxa-176, frk-1, Y46H3A.4, oac-43, fbxl-5, R08C7.11, F32H5.4, pcyt-2.1, F56B3.3, chtb-1, B0304.2, C16C10.13,
Y47D3A.21, R53.5, Y110A2AL.5, ZK185.2, C05C9.2, sams-4, syd-2, dpy-10, ech-7, T09E11.10, C37A5.11, pssy-1, cdo-1, C13B7.6, C54D10.9, cyp-25A6, K08A2.2, Y105C5A.1274, unc-6, srx-66, bath-46, lron-8, cyp-37B1, mtm-6, lin-65,
htp-3, crn-7, srj-50, srt-15, C50H11.13, pdcd-2, T09E11.3, Y73F8A.10, nmt-1, bbs-8, lir-1, C39E9.12, hsp-70, sod-1, cpx-2, cyp-13A3, Y8A9A.4, M199.8, phg-1, chil-16, R04B5.7, hsp-16.21, dhs-14, R13A1.7, F25H9.2,
Y6D1A.1, ify-1, srr-5, vig-1, srh-228, clec-157, K05C4.2, nsy-4, acl-6, mrpl-51, sra-28, Y39B6A.30, gpa-10, T06D4.1, C33B4.2, R07G3.8, psf-2, K09C8.9, ubc-16, blos-2, chil-21, T23B5.4, T04A6.2, F26D2.13, srh-179,
abt-6, srab-1, pals-31, dhgd-1, tgt-1, aff-1, pges-2, smk-1, nssp-7, sym-3, F34H10.5, ZK546.7, C35A5.11, maph-1.2, ccch-1, Y25C1A.13, W09G12.6, lin-61, T10C6.10, F21A3.4, F16B4.6, fbxa-143, F37B12.3, ndua-12, npr-1,
K04H4.5, T05A7.11, mboa-4, srh-78, C45G9.9, M176.5, cah-5, faah-2, oac-13, F52E10.2, Y66D12A.1, K03H6.1, ant-1.2, tax-2, Y59A8B.21, str-103, hse-5, T27A10.5, uaf-1, tbx-30, rpt-3, K02B2.6, C16C8.5, srh-292, T04C9.2,
F37F2.2, Y67D2.2, fdgt-2, C25H3.1, frm-5.2, K04C2.7, math-15, Y73F4A.3, col-126, nssp-83, pho-10, flad-1, slr-2, ZK892.6, hsp-75, math-40, Y38F1A.4, F26A1.14, C13A2.10, sgk-1, acp-1, unc-24, elt-3, ZK858.5, spd-1,
nas-12, hex-1, fipr-21, F21C10.13, slo-2, pqn-31, clec-168, bath-31, ZC581.9, Y65B4A.7, lad-2, F32B4.1, F07B7.1, B0261.5, F09F9.1, F42A6.5, vps-20, psa-3, C04E12.5, cul-6, srlf-24, srx-65, C01G10.17, unc-2, nhr-76,
H41C03.2, ant-1.3, F25B4.8, F53F1.6, Y5F2A.3, F13A7.12, cng-3, W04B5.3, C28H8.3, Y22D7AL.16, nhr-179, pqn-82, srj-25, lido-15, ZK622.5, Y54F10BM.9, atg-10, F37A4.1, W01B6.4, srj-27, dao-4, rad-54.L, gcy-6, C26H9A.3, ZC132.2,
Y57G11C.38, Y54G2A.18, rab-30, C04E12.10, T08D10.5, Y32G9A.12, cki-2, snx-13, C25F9.12, ced-5, T14B4.5, swt-2, Y60A3A.19, inx-19, ZC443.2, R07A4.4, acdh-5, taf-13, gly-7, Y46E12BL.2, srv-19, srd-75, F46C5.4, srw-13, T04A11.2,
dbd-18, ing-3, plpp-1.1, rnh-2, T07A9.14, T09A5.15, Y67D8C.1, rps-9, clhm-1, orai-1, C54G4.2, H12D21.10, W03D8.11, srsx-11, srbc-21, Y57A10A.8, apc-17, glb-34, sec-62, cox-11, BE10.4, F20A1.4, let-23, mec-1, rde-2,
spe-11, hrg-4, AH10.4, clec-217, F23B2.10, tbc-18, fbxa-149, wshc-2, ilys-2, R12E2.6, cfim-1, eaf-1, aps-3, ZK1053.6, mca-3, ttc-1, Y106G6H.9, C44H4.6, C18D4.4, mdf-2, nssp-17, K08H10.10, C17H11.6, R03A10.5, T01H3.2,
C10A4.13, ZK512.11, lips-7, fkh-7, srdf-3, zag-1, icp-1, str-263, C01C4.2, C55B6.1, dpf-4, asp-9, F59A6.11, nlp-16, srx-88, F49F1.14, toca-1, srx-8, K04G2.7, fbxc-8, clec-84, col-72, sox-2, D1086.12, T20G5.8,
F33E11.3, wrt-7, srx-9, pan-1, ZK637.12, oac-3, hmit-1.3, F59A1.13, R10E9.3, dhp-1, C16C10.4, C56G2.4, F27E5.8, T10F2.2, clec-218, srbc-37, F47F2.1, bmk-1, Y18H1A.15, gipc-1, srbc-56, tbx-34, srx-36, rnf-145, srd-21,
madf-5, srlf-13, gyf-1, C25F6.6, strl-1, T25B9.4, plp-1, lips-9, col-157, F44F4.3, cut-5, C16D6.3, F21H12.3, cel-1, F20A1.2, gcy-7, K02E7.6, nspb-6, F48G7.12, Y40A1A.2, Y32H12A.8, asic-1, fbxb-16, str-124, gur-3,
F47B8.8, acdh-6, fbxc-25, sdz-16, nduf-11, clp-7, Y48C3A.1, xnd-1, sri-21, srx-134, clc-3, T15H9.4, T23F2.3, gly-4, fipr-28, pqn-51, B0379.1, F28C10.3, umps-1, C27C7.5, dlgr-1, C55A6.12, F46C8.8, F14B8.5, Y71G12A.4,
F59B10.5, B0513.4, algn-6, C32D5.7, flr-4, nhr-108, C06A1.6, CD4.5, str-206, rpl-24, F30F8.1, srw-21, spe-10, T06A10.2, F41C3.1, cyn-11, R02F11.1, C16A11.7, fbxb-32, F01F1.3, cgt-2, ppm-2, pnp-1, ttbk-3, hir-1,
F32D1.3, cav-2, mvk-1, srw-77, Y77E11A.16, M01D7.1, pro-3, smg-6, fmi-1, gpx-1, clec-76, cutl-19, Y38C1BA.4, srd-68, scrm-3, mab-7, F58G1.9, acc-4, C08E8.1, col-83, comt-5, simr-1, ZK792.4, R08F11.1, coa-5,
K05D4.9, T01H3.5, amph-1, ger-1, Y57G11A.4, VC27A7L.1, JC8.7, znf-593, W05B5.1, cdh-3, C50B8.4, H10E21.5, srw-140, C23F12.3, nhr-159, Y51F10.7, srx-86, dmd-5, mtm-9, nhr-123, sru-19, ztf-2, Y61A9LA.10, asna-1, C56E6.2,
R05C11.2, ceh-32, ads-1, nyn-2, F10C1.9, memo-1, F54F7.9, efa-6, C30G7.4, crn-6, F54C4.4, Y110A7A.7, rplp-2.1, Y16B4A.2, ZK856.5, pho-5, C47E12.14, nlp-60, dct-10, sfxn-1.5, M110.9, C24A11.6, F27D9.12, kin-34, T25B9.12,
ZC116.1, Y87G2A.2, unc-104, sms-1, smu-1, iglr-3, tbx-38, col-2, R05H5.4, ifas-1, clec-8, old-1, cls-1, srz-47, apm-3, Y106G6D.6, Y42A5A.1, T16G12.7, kin-9, nspd-7, sri-18, oac-46, msp-56, ugt-24, M163.5,
egrh-2, Y58A7A.4, F37A8.1, C09G12.5, C27B7.6, F53C11.1, H20J04.1, gtnt-6, F55F8.8, str-66, F14D7.6, nspa-7, egl-17, rpm-1, grd-3, ugt-6, ubr-5, B0554.1, cri-1, F59B2.12, Y60A3A.8, T28C6.3, F49A5.10, slc-36.4, T07D3.6,
srxa-5, pals-10, Y50D7A.8, F11E6.9, C18E3.3, his-40, bgnt-1.8, nhr-137, mig-6, C27C12.4, pud-1.2, sri-42, T03G11.9, K07A1.10, W02A2.9, bath-47, abt-1, xpa-1, T16H12.2, hlh-1, Y32H12A.1, fbxb-43, faah-5, W09C3.4, C05D2.8,
cnp-2, C02F5.3, fbxa-168, eat-4, W03C9.8, F40E3.6, W09C3.2, F26B1.5, gpa-5, rocf-1, grif-1, pmt-1, panl-2, rbd-1, cdt-1, ins-32, C52D10.1, ZC239.3, spig-4, T24E12.12, W03G11.2, mcat-1, srv-5, tag-335, Y66H1A.5,
C50D2.6, molo-1, dpy-5, srt-1, ugt-18, kvs-5, Y39A1A.22, F26D11.13, Y57G11B.6, Y54G2A.57, arx-2, Y51B9A.8, F14D7.12, hgrs-1, coa-3, set-26, snf-3, fbxa-58, ZK418.7, C50E3.2, srt-14, F56C4.2, C34F6.10, nhr-205, nduf-7,
pals-34, C15C8.6, C17C3.15, vps-24, rskd-1, rab-10, pbs-2, F26F2.5, ver-4, T08G5.9, rps-16, str-262, Y39A1A.16, T28C12.2, C44B11.6, F26D11.4, C01G12.13, F19B10.1, srbc-3, php-3, F14H3.4, math-1, ubxn-1, mec-19, Y71H2B.11,
M60.4, kel-3, bckd-1A, srh-45, H05L14.2, C01G10.18, sea-1, T26H5.4, srj-6, nfyb-1, szy-5, C55A6.3, mrps-6, vps-11, wapl-1, C08F8.2, rabx-5, C45H4.13, srw-142, glrx-21, nhr-17, eppl-1, C17E7.12, W02D7.12, W03G1.8,
gap-2, K03D7.8, zhit-1, srx-18, bus-5, K03B4.6, wdr-48, C05G5.1, srz-12, str-238, C05C10.7, vab-9, T08B6.4, pam-1, F54D10.9, mltn-3, F29F11.20, slc-17.2, gtf-2E2, F40G12.11, K07H8.9, srw-66, nxt-1, T11F8.2, chil-27,
F41G4.8, isy-1, fbxa-202, rba-1, C49F5.5, cest-7, neg-1, K09F6.10, F55A3.7, cutc-1, C36B7.2, rcs-1, T03G6.3, F28C6.5, mrpl-4, F57G12.1, rnr-2, F10D11.5, srh-250, hlh-6, F55C7.2, msrp-7, F40G12.4, R08A2.7, smrn-1,
nhr-154, cas-1, F48B9.8, sdz-27, ugt-1, K04C2.2, F59C6.16, AH6.3, srb-15, rsl-24D1, F07A5.4, lmtr-5, Y39B6A.3, F36F12.7, tdo-2, znfx-1, fic-1, fbn-1, col-180, lon-8, clec-26, VF13D12L.3, K07H8.8, Y18D10A.23, M05D6.2,
T02G5.4, T01G1.4, gdi-1, F43D2.3, C04C3.9, srg-47, srw-17, C37E2.3, T04C9.3, fipr-29, gst-32, ugt-14, fbxb-85, W03F9.1, crt-1, Y75B8A.33, Y71G12B.31, unc-96, Y38H8A.12, mesp-1, srw-15, smg-3, ubc-17, hap-1, srlf-35,
C27A2.7, srt-31, rpac-19, F57A8.6, srh-301, Y57G11C.1131, C18D11.3, oat-1, twk-5, par-3, D2005.1, Y47H9C.8, ham-2, F16G10.3, unc-53, F49C12.7, pals-23, C30F12.5, hmg-20, Y65B4A.8, spig-1, K09C4.2, C04A2.15, 6R55.2, B0507.9,
vps-13A, F58F9.6, hrg-13, Y50D4B.1, R02F2.6, T02H6.9, lec-6, lpr-4, acer-1, srd-2, nep-6, hil-4, dmsr-2, B0393.7, K04G11.1, F44G4.1, snt-1, F35F11.3, C14C6.7, miga-1, math-8, cpg-1, clec-117, Y73B3A.4, ZC373.2,
col-184, cyp-13A10, ZC53.4, pmk-3, fbxa-50, Y47G7B.2, sucl-2, lep-2, txt-6, T28F3.8, str-69, T21E3.2, ergi-2, prhg-1, srw-39, Y119C1A.1, spon-1, arrd-28, R02E4.1, C27A7.3, math-3, sru-12, tut-1, tmc-1, nspg-3,
pgam-5, npp-8, math-20, srn-1, wago-11, F46B6.4, txdc-9, F13E6.1, F42G4.7, F23G4.1, lips-8, Y44A6D.1, arcp-1, B0284.3, cyp-33D3, nspa-1, F20D6.11, C16C8.11, gfrp-1, Y57G11B.2, T20D4.10, F40C5.1, pole-3, acdh-7, srx-20,
pdk-1, srbc-51, his-32, F35E12.2, hrde-1, emc-3, F35F10.5, D2030.2, imp-2, elb-1, cyp-14A4, Y54E5A.8, mig-2, pdp-1, sao-1, vps-22, Y105C5A.17, nhr-124, cah-4, let-767, C55A1.1, T09E11.9, F55A4.4, ari-1.3, snpc-1.2,
oac-4, str-156, C45G9.10, spot-1, srh-218, edc-4, rgl-1, toe-1, vps-60, ikb-1, abl-1, F53F10.8, Y38C1AA.7, cup-5, sdz-11, Y67D8C.9, F35C11.5, C08F11.17, K11H12.6, ucp-4, F22F1.2, Y73F8A.20, txt-9, talp-3, clec-11,
hlh-15, F23F1.2, F40E12.1, twk-10, R09A8.2, spe-51, T07A9.12, srx-41, dxbp-1, ost-1, grd-8, srd-45, T01D1.5, bicd-1, anat-1, Y43D4A.5, F54D12.9, Y82E9BR.3, C54E4.1, T22C1.12, F26F2.4, F35E8.9, F35E8.10, T08G3.13, kcnl-2,
clec-249, skr-13, nssp-28, tkr-1, Y53G8AM.7, gpc-1, K03H1.11, srz-44, math-27, Y19D10A.2, prx-10, ZC155.2, col-142, K08B12.3, ttr-44, ska-1, ska-3, Y71F9B.6, vab-19, flp-25, gyg-2, Y57G11C.31, Y45G5AM.9, F32B5.2, glit-1,
ZC443.1, C29E4.13, F47D12.6, F48G7.4, vit-4, nlp-11, irld-49, Y48G9A.7, irld-24, F36H12.9, let-99, ykt-6, C02B8.7, C17F4.11, fipr-26, adbp-2, eya-1, rap-3, pals-28, C55C3.4, ZC412.3, his-29, F14B4.1, srbc-14, sre-20,
srh-275, hsp-3, F53B2.8, lonp-2, srw-73, C25A8.1, sedl-1, C06E1.9, mzt-1, Y80D4G.1, R02F2.8, ntl-4, wht-2, T08B6.9, K05F1.10, elks-1, Y34D9A.3, glc-1, fbxa-185, K01A6.7, ptp-8, tap-1, srg-51, R05H5.3, mfb-1,
R148.3, R01H2.8, F53F4.18, K06A4.10, nhr-25, F54B11.11, ZC434.4, sws-1, lgc-24, edg-1, fbxa-65, scd-2, C03B1.13, F46H6.5, ZK822.10, M04G7.2, clc-28, srsx-5, cest-8, crn-5, sra-24, W09C2.7, ZK354.9, C27H5.6, T02H6.1,
ndub-3, fbxc-45, irld-10, snx-3, F58G6.7, T08H4.2, nmr-2, ZK1248.11, clec-248, fbxa-91, cdd-2, T22B7.3, T01G6.10, trk-1, cpg-20, srbc-54, ath-1, cca-1, mask-1, K09H11.5, C13A2.4, E04F6.6, stdh-2, enu-3.2, fip-1,
C50C3.1, idh-1, vap-2, cyp-13A4, spe-49, rnt-1, cdc-25.1, srt-27, srh-172, acdh-4, F53G2.2, nmrk-1, psme-4, dss-1, unc-30, R160.2, K09H11.9, Y39A1A.18, F55A3.2, srw-59, C31H2.3, F47B3.6, C05C8.1, pap-3, nhr-51,
sra-20, K04C1.2, F28A10.5, F31F7.3, unc-29, gtnt-14, F54C9.14, F56G4.6, ddn-2, F22H10.2, F59A3.2, hpo-36, R11D1.7, Y11D7A.7, Y43F11A.4, Y51H4A.935, vha-14, M153.5, F23F12.12, C30E1.8, ral-1, C31A11.13, pxn-2, C03A7.13, C02F5.2,
C47A10.16, ZK354.3, col-17, srlf-11, fbxa-6, Y105E8A.29, C14C6.5, F38H4.6, acr-19, Y47G6A.22, ceh-28, T20D4.12, htz-1, hif-1, srv-9, ech-6, mtl-2, ZK899.7, Y20F4.4, clec-259, vps-41, xpd-1, C15H9.2, Y50D4A.4, ubc-23,
Y17G7B.3, cnc-2, gst-1, madf-1, rbm-26, cdr-1, ugt-49, taf-6.2, F36H1.3, str-232, F49D11.6, kbp-2, C10G11.1, C33D9.10, C13F10.6, srh-35, ZK856.16, F41D3.7, C01B10.9, C50E10.1, B0272.4, T23G4.127, wht-7, pcdr-1, B0024.3,
F49H12.2, suf-1, tric-1B.2, ima-3, R01B10.2, Y73B6BL.29, F38A1.13, E03H12.5, srd-56, syx-5, F57G4.10, glo-1, dna-2, sdz-2, best-17, rsbp-1, K09C8.2, lys-7, srsx-40, acs-6, fbxa-76, F56C9.6, srg-15, str-46, exos-2,
C46H3.3, Y7A5A.20, ttr-19, Y71G10AR.4, Y48G9A.6, srv-32, W02D9.6, C04E12.4, npr-9, gpdh-1, F21C10.1, fbxb-119, pat-6, M01B2.13, F26D2.3, F42G2.2, F22E5.7, F29C6.1, C35E7.10, C08B6.8, B0303.7, F45D11.16, C14B9.3, Y73B6BL.44, tag-325,
F02E11.3, lipl-5, Y9C9A.16, spl-1, T25D10.4, F16B12.1, F23H11.7, F36D3.5, F58E2.4, lgc-26, Y26E6A.2, F25E5.1, srh-98, fipr-12, chtl-1, B0454.26, str-227, col-179, C44H9.7, B0228.6, otpl-7, B0379.7, F21C10.7, pgap-3, srd-71,
eat-2, srz-8, F49C12.1, T19H12.12, clec-145, srv-26, Y57G11C.8, egas-1, C17H12.8, srbc-39, hlh-29, M110.8, ncr-1, ugt-9, ZK813.2, calm-1, T11F8.5, nipi-4, W01F3.2, osm-6, vab-15, cdkl-1, srxa-12, ZK512.4, txt-1,
gly-10, Y71H2AM.14, pacl-1, R11E3.2, spcs-2, gfat-1, cwc-15, gale-1, ret-1, F47B8.13, cyb-2.1, unc-122, fbxa-46, Y45G5AM.7, ari-2, ttr-28, aph-2, Y57E12AL.1, tag-280, gst-20, F16G10.13, zipt-2.4, F46F5.12, rpl-21, C33F10.8,
C32F10.8, csa-1, H05C05.1, F13A2.1, nhr-234, Y47D3A.5, Y38A10A.7, nud-2, F53A10.2, C34F11.8, acc-2, Y24D9A.7, mlp-1, D1079.1, klc-2, pifk-1A, C01G5.3, nhx-2, srd-16, Y15E3A.4, bre-5, Y59A8B.26, Y54G2A.52, sur-7, F30A10.11,
oac-16, mtk-1, ZK909.7, folt-2, T11F9.1, cil-7, sbsp-1, lin-36, ZC239.15, nuaf-5, gst-33, Y47D3A.34, T01G5.7, scl-7, F58H7.1, F45E12.6, F14D7.18, C18D11.9, col-107, W09B7.3, nmy-3, his-56, gck-3, C31H5.5, alh-2,
Y39F10C.2, C49A9.10, F43C11.1, smp-2, W04A8.1, Y82E9BR.6, Y51H7BR.4, tbx-32, T21E8.5, srbc-32, R11H6.5, str-81, pqn-39, abt-4, F21D5.7, R160.3, icl-1, C39H7.4, F41G4.7, F32E10.8, F23H12.3, rars-1, C42C1.6, F57G9.7, R10E8.6,
ZC302.3, gcy-2, D1054.3, F36A4.2, F35E2.2, K11H3.5, dhs-20, ZC239.14, C27D9.2, sol-1, plst-1, ZC477.4, bbs-4, D1046.16, str-37, F36H12.10, lido-1, col-35, ets-6, hpo-40, srw-9, fbxb-93, ttr-16, R05D3.3, lgc-8,
F36H9.2, tat-5, Y50D4B.6, F09B12.5, kel-1, nssp-3, anmt-2, sru-3, srv-34, Y52E8A.2, Y66D12A.13, ZC21.10, T27C5.10, dnj-17, acs-10, snf-1, mel-32, srh-109, F46H5.5, W06F12.2, sru-4, tcer-1, col-8, Y39E4B.11, K10D3.8,
C49C3.15, cdc-7, gcp-2.2, hus-1, let-611, D1025.11, pcp-2, kin-24, parp-2, F09F9.3, C18B2.4, K09E2.1, gna-1, fbxa-189, vgln-1, btb-3, R193.1, F46C5.10, aat-3, M02B7.7, rpl-27, C24H10.2, Y92H12BM.1, F23A7.1, col-108,
lect-2, C10G11.8, F30H5.3, M18.6, F02E9.5, ser-7, pept-1, rga-3, col-153, spe-17, C09G12.17, W09C5.12, dmsr-6, cgr-1, C01G12.9, dmd-4, T22C8.6, wbp-4, Y73C8C.4, dpy-26, sri-12, C27A7.8, C15H11.13, F16B4.3, cpn-3,
C45G9.2, K02A2.1, ZK1025.3, C04F12.16, pals-37, ins-22, F53E10.5, fipr-5, T26A5.2, T16G12.8, col-172, lntl-1, clec-97, lst-2, arv-1, C52E2.5, C18G1.8, Y37E11AL.2, C33H5.13, got-1.2, Y105E8B.7, C17C3.2, srdf-2.2, hen-1, mom-5,
ubl-5, ZK507.1, R07C12.1, Y48G1C.13, ZK643.5, sri-25, Y59A8B.8, chil-18, C54D1.7, F12A10.6, srh-212, grd-9, lin-1, M02E1.1, T24E12.13, ckc-1, Y53C10A.6, lrk-1, srm-6, dog-1, B0563.18, F58G1.13, hip-1, C32B5.6, egl-5,
acs-14, ZK507.3, C56A3.4, his-2, cdd-1, ZK856.11, srh-289, ugt-34, C32E8.1, srj-14, T24E12.6, srw-72, ooc-5, C40C9.3, madf-11, acl-11, dnj-9, srx-131, chc-1, W10C8.6, fbxa-172, tmyb-1, mthf-1, icpp-55, alh-3,
Y48E1B.8, mrps-9, sem-4, linc-114, C06A8.6, Y37A1A.3, srt-71, Y57G11C.7, adpr-1, rpl-23A.2, fecl-1, let-653, spig-18, srsx-18, B0563.5, C05D12.2, K04F10.2, arrd-3, Y61A9LA.4, hpo-27, attf-6, msp-40, pot-1, F56C3.1, C50D2.7,
mrpl-35, pqn-10, dagl-2, glb-24, flp-8, nhr-73, nduv-3, pei-2, xbx-5, aex-6, ddr-1, ZK896.4, W02D7.6, B0207.2, rsd-2, Y46G5A.14, srv-6, twk-39, fbxa-188, lron-1, srt-26, C31C9.7, R07B7.8, T02H6.4, B0252.5,
zig-1, gst-41, T28D9.1, ppfr-4, R08A2.1, pqn-20, Y9C9A.17, sra-33, pdf-2, cyp-34A2, C17F4.3, F55G1.6, F53C11.5, str-260, mrps-21, W01A11.1, nhr-54, srsx-12, str-248, fbxb-81, col-169, tatn-1, F36H12.13, gei-6, Y37D8A.6,
srm-1, srab-13, Y45F10B.12, C50F4.4, otpl-2, K03H9.1, T28C12.5, nlp-34, srh-11, fbxc-10, C03A3.1, T05A8.6, clec-190, aexr-2, nlp-10, W03C9.2, F38B7.2, T16H12.1, ccpp-6, tbg-1, Y75B12B.3, T24A6.2, ccdc-149, cgt-3, F26D11.12,
atn-1, W03H9.1, T06D4.6, sri-65, F55F10.3, daf-38, F23H11.2, T05B9.1, F54E12.2, C09E7.7, mps-2, ptr-20, B0546.3, nipa-1, dsc-4, gldi-6, W06G6.11, pkhm-2, Y45F10D.2, nop-1, ftr-1, C10E2.1, rbc-1, rsks-1, gly-1,
rgs-11, gcna-1, abu-11, C05D9.4, Y105E8A.1, set-1, C50F2.2, F35D11.3, grl-21, M03F4.4, C34B2.11, msp-113, ttx-1, F36A2.7, F28B1.5, M01B2.10, srh-182, lag-1, npp-27, sre-34, srj-40, F19B2.5, D1022.9, prel-3, gcc-1,
fox-1, F02E8.4, srx-17, tre-2, Y46H3A.5, K10D11.3, Y37F4.6, K03B8.8, C44B12.3, C34E11.4, C43F9.11, R52.6, F36D1.6, lab-1, C18A3.7, math-25, srt-40, ZK686.2, R12B2.8, fipr-6, doxa-1, math-37, srg-62, mig-1, oac-28,
R08F11.4, spig-6, nhr-199, Y106G6G.4, smz-1, oxy-4, Y49A3A.3, phat-6, rbpl-1, nduf-2.2, C44B7.5, nstp-4, dbd-19, nhr-247, pals-16, srx-35, elpc-2, F53H1.3, cpg-24, D1007.3, nhr-42, cpg-4, sydn-1, acin-1, clec-208,
ZK688.1, C45B2.6, ZK1248.4, kin-31, C49G7.1, spig-15, rpl-30, vab-3, wht-3, F53H4.6, hsr-9, clec-124, Y40C5A.4, Y39B6A.10, octr-1, gtnt-45, amt-2, lpr-2, C50H2.7, ddx-10, cpsf-3, cyp-34A6, col-95, T05F1.8, piga-1,
tpra-1, ndx-9, crb-3, rps-19, myo-3, B0310.3, F45E1.2, K02E11.11, odr-2, srj-29, B0410.3, dnc-1, pitp-1, B0361.11, srt-12, atic-1, ncs-5, set-24, T22C1.1, T13C5.6, ZC190.5, glb-6, T06E4.7, larp-5, mafr-1,
cTel55X.1, C03E10.3, frpr-11, C54G4.7, ddn-1, oatr-1, srh-243, cest-17, fbxa-10, C37H5.5, arrd-22, M02B1.3, obr-2, bed-2, F49E10.4, cee-1, F47E1.1, tmed-10, npr-43, egas-4, mtx-2, unc-85, spig-10, ndx-7, tpan-1,
K11H3.2, W04D12.1, svct-1, kin-35, let-70, srj-38, nspb-12, irg-2, F52E10.3, mam-8, fbxa-200, spp-13, irld-42, tag-196, sru-13, srh-274, srv-10, pigb-1, Y43B11AR.3, wee-1.3, coh-4, F57A10.2, msp-38, nhr-178, srw-42,
nabp-1, F36D1.9, Y47G6A.25, npr-10, chaf-1, aat-2, glb-26, gpa-3, F52C9.3, C15H9.3, Y55F3AM.13, Y20C6A.4, T12D8.5, T11B7.5, C36B7.6, ubc-21, Y54F10BM.13, psf-1, pde-1, sru-31, acn-1, ule-5, C13A2.2, W04G5.8, T04D3.8,
pot-2, ZK546.4, ttc-17, mig-17, Y40H7A.9, kcnl-4, srh-239, Y57G11B.5, snr-6, Y71G12B.17, spr-1, atg-9, B0495.9, K03A1.4, snt-6, mtp-18, nhr-84, snf-5, K07B1.8, D1046.2, srt-17, F27B3.6, Y50E8A.5, F08F3.1, tomm-70,
C08F11.7, K08H2.3, F35G12.7, W01A8.8, C08G5.6, AH9.1, rbm-5, nssp-47, Y48G9A.9, F15E6.10, R144.6, cnc-8, B0361.9, ZK1053.4, F58E2.3, K06C4.7, F10E9.11, srx-32, sdz-13, F35F10.1, col-185, F43G9.13, sdz-12, R05G9.1, eif-2A,
srt-42, ZC412.8, C16C10.9, 21ur-4153, Y39G8B.9, nssp-74, C18C4.7, evl-14, parn-1, M02A10.1, Y37D8A.8, srw-11, Y116F11B.14, K08D8.2, otpl-3, ZK1055.4, Y48G1C.6, F25B5.5, ifas-2, enu-3.4, C14A6.7, smcl-1, R11D1.2, str-198, nhr-204,
natc-1, slc-36.1, daf-15, elt-4, fbxc-34, R12C12.5, ZK938.1, F10E7.9, C39F7.1, adm-2, coh-1, F36D3.1, crml-1, pxf-1, pdi-1, aat-8, efn-3, F25E2.2, T24A6.20, C41G6.16, Y51A2B.8, F38B6.3, clec-83, F14B6.2, srd-31,
nhr-170, oac-31, T26C11.9, sru-8, T08G11.2, aprt-1, pgp-8, pqn-80, sre-55, akir-1, cra-1, eri-7, nssp-91, F14B6.3, vha-15, R05A10.4, Y32F6A.4, rps-28, K08F9.4, K08D10.10, C33C12.12, M03A1.8, nid-1, bath-7, warf-1,
Y43F11A.1, ulp-5, ifc-2, ttr-21, elo-8, nlp-67, Y53G8B.2, ZK682.7, F27D9.3, ocr-1, grl-30, tba-7, Y87G2A.18, ipgm-1, str-47, F54D10.7, dct-13, Y41D4B.24, R04D3.2, ZK688.5, gadr-1, lipl-7, srj-10, Y53F4B.23, Y5F2A.4,
Y54G2A.38, asns-2, K08D10.11, ZK856.14, Y54F10BM.3, nlp-76, T02G6.5, clec-37, W09B7.2, mag-1, let-502, clec-61, swd-2.1, irld-32, twk-21, C41G6.13, oct-2, F44E7.4, brc-2, T15B7.14, F13E9.13, dyf-1, ctl-2, tsr-2, F44G4.5,
col-50, str-71, clec-246, T21E8.7, Y55B1AR.4, F47B10.5, ctg-2, cat-4, mel-11, bgnt-1.7, phf-34, T21D9.2, M04F3.5, lron-3, idpp-12, arrd-6, tag-77, sre-19, gpa-15, 21ur-2108, F48G7.7, morc-1, gst-42, C44F1.1, F48E3.6,
srsx-27, Y82E9BL.18, Y48G1BM.9, ZK512.2, pqn-74, rpa-4, F01D5.5, C17E4.2, arrd-13, F17E9.16, mrck-1, spp-21, C23G10.10, rmh-2, skr-18, R08B4.3, W01A11.7, K05F1.1, Y37F4.3, C09H10.5, F47G3.3, gst-31, daf-9, ttr-2, ssb-1,
szy-20, C37C3.10, rpms-1, spe-5, Y38H6C.21
